Gene set: GOBP_TRANSLATIONAL_TERMINATION
Species: Mus musculus
Database: MSigDB 2026.2.Mm, GO biological process
Description: translational termination
Exact source: GO:0006415

Members (16):
- Abce1 (ATP-binding cassette, sub-family E member 1)
- Etf1 (eukaryotic translation termination factor 1)
- Gspt1 (G1 to S phase transition 1)
- Gspt2 (G1 to S phase transition 2)
- Hemk1 (HemK methyltransferase family member 1)
- Jmjd4 (jumonji domain containing 4)
- Mrpl58 (mitochondrial ribosomal protein L58)
- Mrrf (mitochondrial ribosome recycling factor)
- Mtrf1 (mitochondrial translational release factor 1)
- Mtrf1l (mitochondrial translational release factor 1-like)
- Mtrfr (mitochondrial translation release factor in rescue)
- Ogfod1 (2-oxoglutarate and iron-dependent oxygenase domain containing 1)
- Rnf14 (ring finger protein 14)
- Rnf25 (ring finger protein 25)
- Shfl (shiftless antiviral inhibitor of ribosomal frameshifting)
- Upf1 (UPF1 RNA helicase and ATPase)
